Cell type: Keratinocytes
Species: Mus musculus
Database: PanglaoDB
Organ: Skin
Germ layer: Mesoderm

Canonical markers (38):
- Aqp3 (aquaporin 3)
- Ccl2 (C-C motif chemokine ligand 2)
- Dmkn (dermokine)
- Dsc3 (desmocollin 3)
- Entpd2 (ectonucleoside triphosphate diphosphohydrolase 2)
- Flg (filaggrin)
- Fst (follistatin)
- Gjb3 (gap junction protein, beta 3)
- Il13ra1 (interleukin 13 receptor, alpha 1)
- Irf3 (interferon regulatory factor 3)
- Ivl (involucrin)
- Krt1 (keratin 1)
- Krt10 (keratin 10)
- Krt14 (keratin 14)
- Krt15 (keratin 15)
- Krt17 (keratin 17)
- Krt36 (keratin 36)
- Krt5 (keratin 5)
- Krt84 (keratin 84)
- Lamc2 (laminin, gamma 2)
- Lcn2 (lipocalin 2)
- Lgals7 (lectin, galactose binding, soluble 7)
- Ngfr (nerve growth factor receptor (TNFR superfamily, member 16))
- Pkp1 (plakophilin 1)
- Pkp3 (plakophilin 3)
- Plec (plectin)
- Rel (Rel proto-oncogene, NFKB subunit)
- Ripk4 (receptor-interacting serine-threonine kinase 4)
- S100a14 (S100 calcium binding protein A14)
- Sbsn (suprabasin)
- Sfn (stratifin)
- Sgpp1 (sphingosine-1-phosphate phosphatase 1)
- Sirt7 (sirtuin 7)
- Sprr1a (small proline-rich protein 1A)
- Sprr1b (small proline-rich protein 1B)
- Tfap2a (transcription factor AP-2, alpha)
- Tgm1 (transglutaminase 1, K polypeptide)
- Trim29 (tripartite motif-containing 29)

Other markers (7):
Fgf5, Lama5, Cxcl1, Kprp, Krt16, Anxa8, Icam1
